Curated Gene Ontology annotations of one organism
Evidence codes: ISS sequence or structural similarity

host cell Golgi apparatus (cellular component, GO:0044177)
- ORF4 (Movement protein): located in, ISS

host cell periplasmic space (cellular component, GO:0044229)
- ORF3/ORF5 (Readthrough protein P3-RTD): located in, ISS

Organism: Beet western yellows virus (ISOLATE GB1)
